Organism: Mus musculus
Source: Gene Ontology annotations
Aspect: biological process
Evidence codes: IBA biological aspect of ancestor; IEA electronic annotation; IMP mutant phenotype; ISO sequence orthology

Genes annotated directly (3):
- Hand1 (heart and neural crest derivatives expressed 1): involved in, IEA; ISO
- Pcdha9 (protocadherin alpha 9): acts upstream of or within, ISO PMID:34888534
- Tbx5 (T-box 5): involved in, IMP PMID:19727199; IBA

GO term: cardiac left ventricle formation
The developmental process pertaining to the initial formation of a left cardiac ventricle from unspecified parts.
Identifier: GO:0003218
Parent terms: is a cardiac ventricle formation; part of cardiac left ventricle morphogenesis
